Transcription factor: BSX (brain specific homeobox)
Species: Homo sapiens
Database: ChEA3 tissue library, heart
Content: genes co-expressed with the factor in samples of this tissue

Co-expressed genes (300):
CTD-2311B13.10, C1QL1P1, CTD-2358C21.2, MSANTD2P1, RFPL4AP7, RP11-432M8.6, RP11-536C10.10, RP11-643N23.1, RP5-964H19.2, ZACNP1, OR5BL1P, TRIM77BP, CTB-47B8.4, CST9LP1, CST8, RP11-321E2.2, OR52J1P, ANKRD54P1, RP11-196D18.2, RP11-474O21.2, AC016561.1, BOLA3P2, RP11-843B15.1, OR4K1, MRE11P1,
RP11-108N13.1, VN2R9P, ADAM24P, RP11-5P18.11, AC007326.9, RP3-431P23.2, SLC20A1P3, WASF5P, AARS1P1, AC009965.1, AC124944.4, AF254982.2, AP000244.11, CDY6P, CFTRP3, CH17-132F21.4, CST2P1, CTD-2011G17.1, CTD-2535P7.2, CTD-3020H12.3, CYCSP22, CYP2C61P, GU182353.1, IGHV3OR16-10, IGLVVI-25-1,
KRT128P, KRTAP8-3P, MED28P4, MTCYBP5, NPS, OR10T2, OR4K5, OR52J3, OR5BN1P, OR7G3, OR8U1, PIGPP4, POU5F1P7, PPIAP17, PRR21, RBM22P7, RP1-90J4.2, RP11-1137G4.4, RP11-113D6.3, RP11-154D9.1, RP11-163O19.10, RP11-281H11.2, RP11-285A15.1, RP11-296L20.1, RP11-323K10.1,
RP11-344A7.1, RP11-407A16.8, RP11-44K6.5, RP11-488I4.2, RP11-528M18.3, RP11-536C10.21, RP11-589M2.1, RP11-726G23.6, RP11-796L2.1, RP11-80F22.16, RP13-643D4.1, RP3-357I16.1, RPS29P24, RPS29P25, TRIM60P16, VENTXP2, XXBAC-BPG13B8.11, AC073464.6, CTD-2336O2.2, DEFA7P, IGHV3-29, RP11-408E5.6, TRIM51G, AC062022.1, AC112719.1,
RP11-492C2.1, RAB28P3, OR4Q2, RP11-740C1.2, RP3-358H7.1, UBE2D3P4, AC003958.6, LRRC34P1, RP11-1079J22.1, ACTR3BP5, OR4F6, OR7E160P, RP11-715F10.6, RP3-455E7.1, RP11-56P9.6, GAPDHP53, PRAMEF22, RPSAP35, IGFL1P2, KATNBL1P4, ELL2P3, RP1-152L7.9, KRTAP4-5, OR4K3, RP4-614C10.5,
ACTR3BP1, OR4A50P, DEFB126, LCE6A, AC012497.2, AC016908.1, ACE3P, AL591704.9, B3GNTL1P2, BOD1P2, BSNDP4, CA5AP1, CDY18P, COTL1P1, CTC-661I16.2, CTD-3051L14.13, ELL2P2, FAM90A8, HMGN2P22, IGLV3-24, MTCYBP1, OR10X1, OR2P1P, OR2T2, OR4A13P,
OR4C11, OR4K16P, OR51V1, OR52E2, OR7A15P, PRAMEF9, PYHIN5P, RARRES2P5, RNASE12, RP1-172B20.6, RP11-118E9.1, RP11-118G23.4, RP11-144A16.4, RP11-149P14.1, RP11-163O19.1, RP11-219H23.1, RP11-21G20.4, RP11-32D4.1, RP11-346K17.3, RP11-432M8.15, RP11-467I20.5, RP11-528A4.3, RP11-56P9.10, RPL37P4, SLC16A14P1,
TAS2R16, ELOCP24, TRAV11, TRIM64DP, UBE2V1P4, UBTFL7, USP9YP34, OR4A3P, FTLP19, CYCSP53, RP11-197P3.1, DEFB105A, OFD1P12Y, OR52E3P, VN1R32P, RP11-474L11.3, AC079395.1, RPS29P13, RP11-218D6.3, RP11-222O23.1, NUP210P1, PRYP1, OR5BC1P, RP4-801G22.3, CTD-2026D23.1,
CDCA4P3, RP3-378P9.2, OR1D4, HMGB1P42, MRM3P2, RP11-1003J3.1, RP11-559N14.6, TRBV6-7, ZNF101P1, CH17-38B12.4, ARF1P3, RPS3AP1, RP3-416J7.1, RP11-379K17.2, TRDJ1, RP5-1193P9.4, OR9Q2, OR1E3, FKBP4P8, RP11-10A7.1, IGHVIII-20-2, RAB9BP1, NIFKP2, RP11-12N13.2, RP11-163O19.16,
GRPEL2P1, ANHX, CTD-2351A8.1, RP11-542E6.3, OR8G7P, BTG3P1, RP11-344L13.1, GUSBP12, RP11-197O8.1, RP11-33E15.1, RP11-745K9.2, TCP11X3P, KRTAP8-1, RP11-223J15.2, LL22NC03-23C6.12, LL22NC03-30E12.11, AC009963.4, RP11-955H22.4, RP11-1109M24.12, RP11-736G13.2, RP11-535I24.2, HNRNPRP2, OR5D17P, CRYGA, OR1I1,
RCC2P2, PGBD4P2, NACAP6, RP11-32A1.2, CYP2C58P, RP11-3M1.3, AC016727.3, AKAP8P1, RP1-151B14.9, RP11-358N4.6, VN1R35P, XGY1, IGLVI-56, AC004987.10, RP11-401G5.1, CPXCR1, RPS6P23, MTND2P6, SNX33P1, PIEZO1P2, OR4C45, RP4-604G5.3, OR5J1P, RP11-14J7.7, RP11-638D14.1,
RP11-284L19.1, IZUMO3, RP11-81B23.1, ZCCHC13, RP11-368E13.1, AC009091.1, FMO11P, RABEPKP1, RP11-536C10.20, OR4P1P, RP11-51C14.1, NOTCH2P1, AJ239321.3, MTCL1P1, REXO1L3P, RP11-373D7.1, OR5B15P, RP11-1217F2.21, SGO1P2, PPP4R3C, RP11-790I12.4, OR6C72P, RP11-10A14.8, RBMY2EP, RP11-575G13.3
